# mitochondrial RNA metabolic process

Organism: Bos taurus
Source: Gene Ontology annotations
Aspect: biological process
Evidence codes: IEA electronic annotation

The chemical reactions and pathways involving RNA transcribed from the mitochondrial genome and occurring in the mitochondrion.

Genes annotated directly (1):
- MYG1 (MYG1 exonuclease): involved in, IEA

Further genes annotated to more specific terms (43):
AARS2 ANGEL1 ANGEL2 C1QBP DARS2 EARS2 ELAC2 FASTK FASTKD2 FASTKD3 FASTKD4 FASTKD5 FOXO3 G3N2I6 GTPBP3 HSD17B10 LRPPRC MRPL12 MTERF2 MTO1 MTPAP NSUN4 PDE12 PNPT1 POLRMT
PTCD1 REXO2 RPUSD4 SARS2 SLC25A33 SUPV3L1 TEFM TFAM TFB1M TFB2M TRIT1 TRMT10C TRMT5 TRMU TRNT1 TRUB2 WARS2 YARS2

Identifier: GO:0000959
Parent terms: is a RNA metabolic process
Child terms with annotated genes: mitochondrial RNA catabolic process (6); mitochondrial RNA processing (22); mitochondrial transcription (10); transcription initiation at mitochondrial promoter (4); transcription elongation by mitochondrial RNA polymerase (1); termination of mitochondrial transcription (2); tRNA aminoacylation for mitochondrial protein translation (6); mitochondrial mRNA processing (3); mitochondrial tRNA processing (11); mitochondrial RNA modification (12)
